# substance dependence

Organism: Xenopus tropicalis
Source: Alliance of Genome Resources disease annotations
Evidence codes: IEA electronic annotation

A substance-related disorder that involves the continued use of alcohol or other drugs despite problems related to use of the substance.

Associated genes (7):
- meis2 (Meis homeobox 2): implicated via orthology, IEA based on CUP9 (Sce)
- creb1 (cAMP responsive element binding protein 1): implicated via orthology, IEA based on Creb1 (Rno)
- meis1 (Meis homeobox 1): implicated via orthology, IEA based on CUP9 (Sce)
- meis3 (Meis homeobox 3): implicated via orthology, IEA based on CUP9 (Sce)
- pknox2 (PBX/knotted 1 homeobox 2): implicated via orthology, IEA based on CUP9 (Sce)
- pknox1 (PBX/knotted 1 homeobox 1): implicated via orthology, IEA based on CUP9 (Sce)
- fosb (FBJ murine osteosarcoma viral oncogene homolog B): marker via orthology, IEA based on FOSB (Hsa)

Further genes annotated to more specific terms (273):
LOC116409681, ccser1, pomc, ggt1, LOC100495518, bptf, pnoc, fignl1, trpv1, trpc5, LOC101734099, dgcr8, cacna2d3, rad52, XB5769266, cnr1, ap2m1, LOC100494106, nav3, grin2a, t2r6, LOC116410450, galr1, LOC100135405, oprk1,
LOC100494295, LOC100497914, cpe, npy, LOC100492134, prl, hmgb1, cyp2a6.4, grk6, ngfr, oprd1, rela, grin1, htr1b, il6, slc2a1, cyp2a6.5, adcyap1, slc6a2, srd5a1, cyp3a4, rgs4, app, hcrt, avpr1b,
ngf, dagla, comt, ntsr1, vwf, gdnf, acvr2a, gria3, npy5r, trpc4, ntrk2, srcin1, gemin4, cacna2d2, adh1c, fmn1, akr1c4, ncam1, slc1a2, insrr, cyp2a6.10, chrna10, nrg1, grm5, nrm,
lrrc7, slc6a3, LOC100497196, kcnb2, chrm5, adh7, oprm1, bmal2, drd1, tnf, ache, htr2c, bmal1, oprl1, cyp2a6.9, prl.2, igf1r, drd2, adh1b, bcl2, slc6a4, adra1b, LOC100488099, bdnf, chrm2,
rptor, grin2b, fos, cyp2a6.2, sirt2, cacna2d1, apcs.3, ahr, chrna3l, egr1, ces2.7, lcp1, rgs6, crhbp, crh, bmper, gabrd, arrb2, calm1, adra2a, LOC100491968, avp, cacna2d4, trpc1, npy2r,
htr3a, camk4, gphn, vegfa, fyn, ankk1, prmt6, chrna7, plcb4, sigmar1, cyp2a6.3, ago2, dlg4, apbb1, rabep2, fas, LOC100487777, atp2b1, gabrg2, fadd, chrna4, ddc, nps, LOC100487054, LOC100485927,
rapgef3, akr1c2, smarca4, nts, bche, cyp2g1, ttc9, slc29a1, mapk1, arc, nkain2, aldh2, mapt, cyp3a5, cacna1c, gpsm1, abat, nsf, penk, crh.2, chrna9, napepld, gabrb3, LOC101731511, adra1d,
cartpt, oxtr, th2, XB5895996, LOC734139, cyp2h2, nr3c1, gabbr1, adh1a, tph2, ttc12, vegfb, faah.2, nr3c2, gad1, homer1, angpt1, LOC100487782, th, cnr2, kcnj6, gstt1, cyp3a4.2, mc4r, klhl5,
egfr, npsr1, manea, LOC100497762, per2, LOC100494522, homer2, drd4, cyp2a6.7, akr1c3, sirt1, gabbr2, tenm3, LOC100490385, gria2, mgll, LOC100492966, comt.2, apc2, cyp2a6.6, tacr3, slc7a11, ar, htr1a, insr,
crhr1.2, htr2a, alk, slc6a1, chrnb3, trpc6, tlr2, pde4b, LOC100498019, calm2, lep, LOC100486839, gad2, dbi, adh4, apcs.2, chrnb4, ago1, adh6, gria1, c9, chrna6, akt1, c3, gal.2,
adra1a, cck, LOC116406435, nucb2, tlr3, crp.1, smad3, bax, cyp2a6.8, LOC100495359, gabra2, pdyn, nrxn3, LOC101733893, LOC101730710, chrna5, LOC108646250, ctnnb1, crp.2, rps6kb1, LOC100487846, col21a1, grm2

Identifier: DOID:9973
Synonyms: substance addiction
Parent terms: is a substance-related disorder
Child terms with annotated genes: alcohol dependence (154); nicotine dependence (87); drug dependence (159)
